# P00024 Glycolysis

Organism: Mus musculus
Source: miEAA, miRWalk Pathways mature

microRNAs (7):
mmu-miR-30e-5p, mmu-miR-301b-3p, mmu-miR-24-3p, mmu-miR-15a-5p, mmu-miR-122-5p, mmu-miR-541-5p, mmu-miR-34b-5p
